Organism: Danio rerio
Source: ZFIN single-gene phenotypes, by affected structure or process
Aspect: biological process

Genes whose perturbation gives this phenotype (1):
- erbb2 (erb-b2 receptor tyrosine kinase 2): (arrested) erbb2<t20604/t20604>; w47Tg; zf148Tg ZDB-PUB-130211-11

Phenotype: ventral trunk neural crest cell migration
The movement of trunk neural crest cells from the neural tube, travelling ventrally through the anterior half of each sclerotome. Trunk neural crest cells that remain in the sclerotome form the dorsal root ganglia containing the sensory neurons. Trunk neural crest cells that continue more ventrally form the sympathetic ganglia, the adrenal medulla, and the nerve clusters surrounding the aorta.
Identifier: GO:0036486
Synonyms: trunk NCC migration through anterior sclerotome; trunk NCC migration within somite; ventral trunk NCC migration
Parent terms: is a trunk neural crest cell migration
